Organism: Candida tropicalis MYA-3404
Source: Gene Ontology annotations
Aspect: biological process
Evidence codes: IEA electronic annotation

Genes annotated directly: acts upstream of or within, IEA (7):
MNN26, HOS1, MNN23, MNN21, MNN2, MNN22, MNN24

Further genes annotated to more specific terms (2):
- BMT3 (Bmt3p)
- CTRG_05630 (beta-mannosyltransferase)

GO term: mannan biosynthetic process
The chemical reactions and pathways resulting in the formation of mannan, the main hemicellulose of soft (coniferous) wood, made up of D-mannose, D-glucose and D-galactose.
Identifier: GO:0046354
Synonyms: mannan anabolism; mannan biosynthesis; mannan formation; mannan synthesis
Parent terms: is a mannan metabolic process; is a cell wall polysaccharide biosynthetic process
Child terms with annotated genes: beta-1,2-oligomannoside biosynthetic process (2)
